Gene list: pronephric nephron tubule development
Species: Danio rerio
Database: FishEnrichr library Phenotype GeneRIF
Set type: genes linked to the term through PubMed papers that mention both

Genes (12):
epcam daam1a cdh6 notch1a vhl wt1a irx1b sim1a upk3b mecom osr1 mnx2b
